corpus callosum agenesis-abnormal genitalia syndrome
Drosophila melanogaster, Alliance of Genome Resources disease annotations

A syndrome characterized by agenesis of the corpus callosum, severe intellectual disability, seizures, and spasticity with males showing a severe phenotype and females showing a mild or non-affected phenotype that has material basis in mutation in ARX on chromosome Xp21.3.

Identifier: DOID:0112151
Synonyms: ACC-abnormal genitalia syndrome; ACC with abnormal genitalia; agenesis of corpus callosum with abnormal genitalia; corpus callosum agenesis with abnormal genitalia; microcephaly-corpus callosum agenesis-abnormal genitalia syndrome; Proud-Levine-Carpenter syndrome
Parent terms: is a X-linked monogenic disease; is a intellectual disability; is a syndrome; is a Urogenital Abnormalities; is a Agenesis of Corpus Callosum
Evidence codes: IEA electronic annotation

Associated genes (2):
- al (aristaless): implicated via orthology, IEA based on ARX (Hsa)
- hbn (homeobrain): implicated via orthology, IEA based on ARX (Hsa)
